Compound: phenylbutazone
Species: Homo sapiens
Database: DSigDB
Evidence: PubChem bioassay activity

Targets (7):
- ESR2 (estrogen receptor 2)
- FPR1 (formyl peptide receptor 1): IC50_MICROM 5.3 uM
- EHMT2 (euchromatic histone lysine methyltransferase 2): Potency 10.0 uM
- MCL1 (MCL1 apoptosis regulator, BCL2 family member)
- ESR1 (estrogen receptor 1)
- ITGA4 (integrin subunit alpha 4)
- NR1I2 (nuclear receptor subfamily 1 group I member 2): Potency 7.9433 uM; Potency 44.6684 uM
